GO term: purine deoxyribonucleoside triphosphate catabolic process
Species: Danio rerio
Database: Gene Ontology annotations
Description: The chemical reactions and pathways resulting in the breakdown of purine deoxyribonucleoside triphosphate, a compound consisting of a purine base linked to a deoxyribose sugar esterified with triphosphate on the sugar.
Identifier: GO:0009217
Synonyms: purine deoxyribonucleoside triphosphate breakdown; purine deoxyribonucleoside triphosphate catabolism; purine deoxyribonucleoside triphosphate degradation
Parent terms: is a purine nucleoside triphosphate catabolic process; is a purine deoxyribonucleoside triphosphate metabolic process
Child terms with annotated genes: dGTP catabolic process (4); dATP catabolic process (1)
Aspect: biological process
Evidence codes: IEA electronic annotation

Genes annotated directly (1):
- nudt15 (nudix (nucleoside diphosphate linked moiety X)-type motif 15): involved in, IEA

Further genes annotated to more specific terms (3):
samhd1a, si:ch73-236c18.8, si:ch73-236c18.9
